Curated Gene Ontology annotations of one organism
Evidence codes: EXP inferred from experiment; ISS sequence or structural similarity

cytoplasm (cellular component, GO:0005737)
- GLC3 (1,4-alpha-glucan-branching enzyme): located in, ISS

extracellular region (cellular component, GO:0005576)
- CRN1 (Crinkler effector protein 1): located in, EXP PMID:30233541

host cell nucleus (cellular component, GO:0042025)
- CRN1: located in, EXP PMID:30233541

1,4-alpha-glucan branching enzyme activity (molecular function, GO:0003844)
- GLC3: enables, ISS

Organism: Rhizophagus irregularis DAOM 181602=DAOM 197198
